Organism: Homo sapiens
Source: Gene Ontology annotations
Aspect: biological process
Further genes annotated only to more specific terms: 384
Evidence codes: IBA biological aspect of ancestor; IEA electronic annotation; IMP mutant phenotype; ISS sequence or structural similarity; NAS non-traceable author statement; TAS traceable author statement

Genes annotated directly (9):
- DNAL4 (dynein axonemal light chain 4): involved in, TAS
- DYNC1I2 (dynein cytoplasmic 1 intermediate chain 2): involved in, NAS PMID:8522607; IEA
- DYNC1LI1 (dynein cytoplasmic 1 light intermediate chain 1): involved in, IMP PMID:20026645; IEA; IBA
- DYNLRB1 (dynein light chain roadblock-type 1): involved in, NAS PMID:11750132; IEA; IBA
- DYNLRB2 (dynein light chain roadblock-type 2): involved in, NAS PMID:11750132; IEA; IBA
- KIF13B (kinesin family member 13B): involved in, TAS PMID:10859302; IEA; IBA
- KIF5A (kinesin family member 5A): involved in, TAS PMID:7514426; IEA
- KIF5B (kinesin family member 5B): involved in, TAS PMID:7514426; IEA
- KTN1 (kinectin 1): involved in, NAS PMID:7787243; IEA

Genes annotated directly: involved in, IEA (38):
- DNAH1 (dynein axonemal heavy chain 1)
- DNAH10 (dynein axonemal heavy chain 10)
- DNAH11 (dynein axonemal heavy chain 11)
- DNAH12 (dynein axonemal heavy chain 12)
- DNAH14 (dynein axonemal heavy chain 14)
- DNAH17 (dynein axonemal heavy chain 17)
- DNAH2 (dynein axonemal heavy chain 2)
- DNAH3 (dynein axonemal heavy chain 3)
- DNAH5 (dynein axonemal heavy chain 5)
- DNAH6 (dynein axonemal heavy chain 6)
- DNAH7 (dynein axonemal heavy chain 7)
- DNAH8 (dynein axonemal heavy chain 8)
- DNAH9 (dynein axonemal heavy chain 9)
- DNHD1 (dynein heavy chain domain 1)
- DYNC1H1 (dynein cytoplasmic 1 heavy chain 1)
- DYNC1I1 (dynein cytoplasmic 1 intermediate chain 1)
- DYNC2H1 (dynein cytoplasmic 2 heavy chain 1)
- IFT81 (intraflagellar transport 81)
- KIF11 (kinesin family member 11)
- KIF16B (kinesin family member 16B)
- KIF17 (kinesin family member 17)
- KIF18A (kinesin family member 18A)
- KIF18B (kinesin family member 18B)
- KIF1A (kinesin family member 1A)
- KIF1B (kinesin family member 1B)
- KIF1C (kinesin family member 1C)
- KIF24 (kinesin family member 24)
- KIF26B (kinesin family member 26B)
- KIF28P (kinesin family member 28, pseudogene)
- KIF3A (kinesin family member 3A)
- KIF4A (kinesin family member 4A)
- KIF4B (kinesin family member 4B)
- KIF5C (kinesin family member 5C)
- KIFC2 (kinesin family member C2)
- KIFC3 (kinesin family member C3)
- RABL2A (RAB, member of RAS oncogene family like 2A)
- RABL2B (RAB, member of RAS oncogene family like 2B)
- STARD9 (StAR related lipid transfer domain containing 9)

Genes annotated directly: involved in, IEA; IBA (24):
KIF3C KIF12 KIF9 KIFC1 KIF19 KIF6 KIF2C KIF2A KIF20B KIF22 KIF2B KIF23 KIF20A KIF14 KIF7 KIF25 KIF27 KIF3B KIF15 KIF13A DYNC1LI2 CENPE KIF21B KIF21A

Genes annotated directly: involved in, IBA (13):
DYNLT2, KIFAP3, KLC4, DYNLT1, DRC5, DYNLT3, KLC2, DYNLT5, BICD2, KLC1, DYNLT2B, KLC3, DYNLT4

Shown not to apply (1):
- KIF26A (kinesin family member 26A): involved in, ISS

GO term: microtubule-based movement
A microtubule-based process that results in the movement of organelles, other microtubules, or other cellular components. Examples include motor-driven movement along microtubules and movement driven by polymerization or depolymerization of microtubules.
Identifier: GO:0007018
Parent terms: is a microtubule-based process
Child terms with annotated genes: cilium movement (245); transport along microtubule (187); establishment of mitochondrion localization, microtubule-mediated (31); microtubule sliding (2); chromosome movement towards spindle pole (7); microtubule plus-end directed mitotic chromosome migration (1)
